autosomal recessive nonsyndromic deafness 22
Mus musculus, Rat Genome Database disease ontology annotations

An autosomal recessive nonsyndromic deafness that is characterized by prelingual onset with severe to profound, stable hearing loss and has material basis in mutation in the OTOA gene on chromosome 16p12.

Identifier: DOID:0110480
Synonyms: autosomal recessive deafness 22; autosomal recessive nonsyndromic hearing loss 22; DFNB22; OTOA-related condition; OTOA-RELATED DISORDERS
Parent terms: is a autosomal recessive nonsyndromic deafness
Evidence codes: IAGP association of genotype and phenotype; ISO sequence orthology

Genes annotated directly (1):
- Otoa (otoancorin): IAGP from MouseDO; ISO from CTD; ISO from OMIM; 1 more
